Organism: Homo sapiens
Source: Harmonizome dataset GO Molecular Function Annotations 2025
Set type: molecular function
Association: gene-molecular function associations from curated gene annotations
Measurement: association by literature curation

Genes (8):
FUT4, FUT9, POFUT4, FUT6, FUT7, FUT3, POFUT3, FUT5

Set: alpha-(1->3)-fucosyltransferase activity
Catalysis of the transfer of an L-fucosyl group from GDP-beta-L-fucose to an acceptor molecule to form an alpha-(1->6) linkage. (Gene Ontology, GO_0046920)
Link: http://amigo.geneontology.org/amigo/term/GO:0046920
